# histone H3-K14 acetyltransferase complex (GO:0036409)

Organism: Homo sapiens
Source: miEAA, GO Annotations indirect mature

microRNAs (72):
hsa-let-7a-2-3p hsa-let-7g-3p hsa-let-7g-5p hsa-miR-106a-3p hsa-miR-106b-5p hsa-miR-122-5p hsa-miR-124-3p hsa-miR-1255a hsa-miR-1255b-5p hsa-miR-1273h-5p hsa-miR-128-3p hsa-miR-142-3p hsa-miR-143-3p hsa-miR-143-5p hsa-miR-185-5p hsa-miR-186-5p hsa-miR-18a-3p hsa-miR-1910-3p hsa-miR-2114-3p hsa-miR-215-3p hsa-miR-216a-3p hsa-miR-221-3p hsa-miR-2467-3p hsa-miR-30b-3p hsa-miR-3135b
hsa-miR-3177-5p hsa-miR-3192-5p hsa-miR-3197 hsa-miR-3614-5p hsa-miR-3652 hsa-miR-3664-5p hsa-miR-3681-3p hsa-miR-3689a-3p hsa-miR-3689b-3p hsa-miR-3689c hsa-miR-377-5p hsa-miR-4257 hsa-miR-4280 hsa-miR-4306 hsa-miR-4430 hsa-miR-4639-3p hsa-miR-4642 hsa-miR-4684-3p hsa-miR-4719 hsa-miR-4756-3p hsa-miR-4770 hsa-miR-4797-5p hsa-miR-497-5p hsa-miR-500b-3p hsa-miR-504-3p
hsa-miR-511-5p hsa-miR-548an hsa-miR-5582-5p hsa-miR-562 hsa-miR-5693 hsa-miR-5698 hsa-miR-6086 hsa-miR-6088 hsa-miR-6499-3p hsa-miR-6500-3p hsa-miR-6511a-5p hsa-miR-6736-3p hsa-miR-6765-5p hsa-miR-6773-3p hsa-miR-6779-5p hsa-miR-6780a-5p hsa-miR-6787-3p hsa-miR-6794-3p hsa-miR-6823-3p hsa-miR-6830-3p hsa-miR-6879-3p hsa-miR-7851-3p
